Organism: Sus scrofa
Source: Gene Ontology annotations
Aspect: biological process
Evidence codes: IEA electronic annotation; ISS sequence or structural similarity

Genes annotated directly (4):
- AKIRIN1 (akirin 1): involved in, IEA
- EPHB1 (EPH receptor B1): involved in, IEA
- MSTN (myostatin): involved in, ISS
- SIX4 (SIX homeobox 4): involved in, IEA

GO term: negative regulation of satellite cell differentiation
Any process that stops, prevents or reduces the frequency, rate or extent of satellite cell differentiation.
Identifier: GO:1902725
Synonyms: down regulation of satellite cell differentiation; down-regulation of satellite cell differentiation; downregulation of satellite cell differentiation
Parent terms: is a negative regulation of skeletal muscle cell differentiation
Regulates: negatively regulates skeletal muscle satellite cell differentiation
